Sclerocystic Ovaries
Homo sapiens, DisGeNET, all sources

UMLS: C1136382
Class: Disease or Syndrome

Score 0.3 or more (144):
ADARB1, ATF1, AZGP1, BAX, BCL2, CAMK2D, RUNX3, CCNB1, CDC6, CDH15, CKS2, CLDN4, CYP19A1, AKR1C1, AKR1C2, DLG4, DMD, ELAVL3, FLT4, FSHR, FUT7, GAB1, GDF9, GNAS, GP1BB,
HELLS, NRG1, HMMR, HSD3B1, HSD3B2, IGHG1, INS, KRT3, LEP, LHB, LIF, LIFR, LMNA, LTK, MAD2L1, MTNR1B, MYBL1, TONSL, PDE3B, PTAFR, PTGER3, RAB2A, RBP4, RP2, RPL37A,
RRM2, S100P, SCNN1A, SCT, SFTPC, SOX15, SRD5A1, STAR, TBX1, TCF15, TFRC, TMF1, TOP2A, TTK, UBE2H, ZNF205, TEAD2, PDLIM4, AKR1C3, FGF18, CCNE2, HACD1, ZMYM5, BMP15, ABCB6,
TAB1, SRSF10, ADAMTS7, MAPRE3, TNRC6B, MAPK8IP3, LSM5, TMEFF2, PRKD2, RACGAP1, NOP53, TNPO2, FOXP3, ISYNA1, BCL11A, ERRFI1, ANLN, LPCAT2, CEP55, TRPV6, IQCC, CMTR2, PBK, EMSY, PNPLA2,
PLEKHG5, REXO1, ARHGAP23, SPTBN4, DDX54, SAP30L, MANEA, MORN1, BBOF1, ZNF430, HOOK3, THAP3, CARMIL3, RASL10B, FBXO44, CGB5, LARP4, RHPN1, CNTROB, JSRP1, DCBLD2, KICS2, IL34, MGAT5B, DACT3,
LRATD1, LINC00475, TTLL9, PWWP2B, PTCRA, TMEM151A, NPB, ARHGAP30, ASPM, S100A7A, ADGRD2, NMNAT3, ZSWIM9, SPATA21, MALAT1, BLOC1S3, CIMAP1B, TMEM151B, DUX4L5
